microRNA set: EPN1
Species: Homo sapiens
Database: miEAA, NPInter mature

microRNAs (21):
- hsa-miR-1292-5p
- hsa-miR-1323
- hsa-miR-141-3p
- hsa-miR-149-3p
- hsa-miR-151a-3p
- hsa-miR-154-3p
- hsa-miR-200a-3p
- hsa-miR-28-3p
- hsa-miR-3139
- hsa-miR-371a-3p
- hsa-miR-423-3p
- hsa-miR-486-3p
- hsa-miR-487a-3p
- hsa-miR-541-3p
- hsa-miR-625-3p
- hsa-miR-637
- hsa-miR-675-3p
- hsa-miR-708-3p
- hsa-miR-744-3p
- hsa-miR-765
- hsa-miR-92a-1-5p
